# hyaluronic acid binding

Organism: Homo sapiens
Source: miEAA, miRPathDB GO Molecular function mature

microRNAs (2):
hsa-miR-133a-3p hsa-miR-4793-5p
